Organism: Macaca mulatta
Source: Gene Ontology annotations
Aspect: cellular component
Evidence codes: IBA biological aspect of ancestor; IEA electronic annotation

Genes annotated directly (4):
- FERMT3 (FERM domain containing kindlin 3): is active in, IBA
- PGM5 (phosphoglucomutase 5): is active in, IBA | located in, IEA
- SORBS1 (sorbin and SH3 domain containing 1): is active in, IBA
- SORBS3 (sorbin and SH3 domain containing 3): is active in, IBA

Further genes annotated to more specific terms (147):
A0A5F8A7I1, ACTG1, ACTN1, ACTN2, ACTN3, ADAM17, ADGRB1, AJUBA, AMBRA1, ARHGAP24, ARHGAP26, ASAP3, ATAT1, AVIL, BCAR1, BLOC1S6, CASS4, CAV1, CAV2, CAV3, CD2AP, CERS5, CIB2, COL17A1, CORO2B,
CPNE3, CTTN, DAG1, DIXDC1, DLC1, DST, EFNA1, EFS, ENAH, EPB41L5, EPHA2, ERBIN, EVL, EZR, F6PXT8, FAM107A, FBLIM1, FERMT1, FERMT2, FES, FLII, FLRT1, FLRT2, FLRT3, FOCAD,
GAK, GIT1, GRB7, GSN, HCK, HMCN1, ILK, ITGA1, ITGA11, ITGA2, ITGA2B, ITGA5, ITGA6, ITGAV, ITGB1, ITGB2, ITGB3, ITGB4, ITGB5, ITGB6, ITGB7, ITGB8, ITGBL1, LASP1, LCP1,
LIMD1, LIMK1, LIMS1, LIMS2, LOC705671, LPP, LPXN, MAP2K1, MAP2K2, MAPK1, MAPK3, MAPRE1, MAPRE2, MISP, MSN, MTSS2, MYH9, NEDD9, NEXN, NOX4, NPHS1, NRAP, NRP1, PALLD, PARVA,
PARVB, PARVG, PDLIM7, PDPK1, PEAK1, PEAK3, PHLDB2, PIK3R2, PLEC, PPFIA1, PRAG1, PRUNE1, PTK2, PTK2B, PTPN11, PTPRA, PTPRC, PXN, RDX, RHOU, RSU1, SDC4, SH3KBP1, SLC6A4, SLC9A5,
SMPX, SORBS2, SRC, SYNE2, SYNPO2, TEK, TES, TGFB1I1, THSD1, TLN1, TLN2, TNS1, TNS2, TNS3, TNS4, TRIM15, TRIP6, VASP, VCL, WASF1, XIRP2, ZYX

GO term: cell-substrate junction
A cell junction that forms a connection between a cell and the extracellular matrix.
Identifier: GO:0030055
Synonyms: cell-matrix junction
Parent terms: is a anchoring junction
Child terms with annotated genes: focal adhesion (142); muscle tendon junction (4); hemidesmosome (7)
